Organism: Homo sapiens
Source: Harmonizome dataset CTD Gene-Disease Associations (part 3 of 3)
Set type: disease
Association: gene-disease associations by manual literature curation
Measurement: association by literature curation

Genes, continued:
DOCK4, IRAK3, COBL, KHDRBS1, P2RY6, GTF3C2, PTP4A3, ECI2, TIFA, IDS, HR, PSMB6, LGMN, RASGRP1, HNRNPU, HDAC5, TM7SF2, IFIH1, MAPK13, MAP2K5, LGALS8, CRK, FDX1, MTHFD1, CAPRIN1,
RUNX3, SOAT1, RPS2, RGS7, ACD, EIF3F, DHX30, SURF6, BRF2, RPL23A, PYCR3, POLR2L, TMPRSS6, LRRC1, RABAC1, AFAP1L2, ESYT1, GRTP1, TMEM54, SH2D3C, DDX56, CTDSP1, SPAG1, PPP1R7, GPR107,
CYTL1, SAV1, EML1, EFNA2, SMAP1, MED21, PIGM, MAGIX, RAB34, BCHE, DAPK1, ALDH1A3, FANCI, TNFRSF25, GNA13, NRXN1, SULT1A3, OPRM1, KDM1A, PSMD14, RGS8, KLC1, PPP1R14B, RNASET2, HNRNPF,
QDPR, SLC14A2, TRIM22, PURA, TLCD1, CD302, GPRC5C, PXDN, KIF14, NPC1L1, NPR2, FGF5, JCHAIN, RASSF2, WSB2, SGK3, DSG2, GPR155, FA2H, COL4A6, HAAO, ICA1, ARID2, CDS1, SH2B3,
XRCC5, LRP1, CDK11B, JSRP1, RBFOX3, MYF6, C11orf68, FAM120A, SYTL1, NLRP6, PAPPA2, EML3, PDZD11, DDX41, RBM42, FLAD1, PCSK6, RIPK1, CALU, MKNK2, AQP7, STK11, CH25H, POLG, GK,
TTPA, FBLN5, NNT, RBBP6, CARS1, GZMB, RPL23, PTPMT1, UNKL, SLC25A34, P2RX3, TUT4, ZC3H6, HSD17B8, PTTG1IP, PHC2, NEK9, ACSM5, PPDPF, GPR176, PROM2, GPAA1, PKN1, SDF4, MYCT1,
ZFYVE1, CLTA, RNASEH1, MTMR11, CARM1, MAD2L2, ISL1, SORCS2, MIR214, AMMECR1L, COIL, KCNJ10, AMDHD2, XPO5, XPOT, TET1, SENP7, AFMID, SYCE2, HAUS7, KHSRP, OLIG1, PPP1R18, FIP1L1, TRIP4,
CCNB1IP1, SUPT3H, NHLRC2, RANBP9, ST3GAL3, GPR39, TGDS, SC5D, PTGER3, GHRL, MTCH2, TIAL1, ZFHX4, RAB27A, SLC38A1, SEL1L, POLE3, RGS17, ARIH1, ABHD1, CSF3R, TNRC6A, TYK2, REV1, MXD3,
DNAJB2, PDE10A, SESN3, NMU, RBM5, EML4, RPLP1, KCNJ1, WNT3A, FOXA3, DDB1, PEMT, MUTYH, STAU2, SAP18, COX7A2, FOXD1, ARL5B, TLE1, LTBP2, TOX3, PCCB, CALM2, BASP1, CDCA7,
PFKM, IFNGR2, ITGB3, IFIT3, NRP2, TG, INHA, ALDH1L1, FLCN, TOP2B, CCT3, MBL2, GINS1, HLA-DQB1, SLC17A6, CHRNA1, UBTF, ZFPM1, NUP210, PCP4, BCL6B, KRT4, CYP46A1, TIMP4, UQCRB,
PAIP1, PAPSS1, SRPRB, GMPPB, TACC2, CRIM1, SP7, TNFSF13, DUSP16, SACK1D, SCG2, BAZ1B, DEDD2, GPM6B, SCAMP1, NTHL1, SEC63, HOXA4, IL3RA, KIF21A, ICAM3, OCRL, RNF149, ATN1, CCNT1,
CASP14, ASIC3, GGTA1P, ZMYM2, ROPN1L, PHAX, IFT70B, IGSF3, GABRR1, HOOK1, GLOD4, CEP350, CERS4, ARHGAP20, UBE2D1, KCNC1, FUT1, TFCP2, RIOK2, GNPNAT1, RRP15, YIF1A, QTRT1, ARHGEF5, CDH4,
AKAP7, SNRPG, FIG4, SIN3B, HAPLN2, MSH5, RASD2, TMEM42, NOC3L, CLDN14, SMIM29, VSTM2A, DUT, DCK, MRAS, PSMB10, CHAF1A, MRE11, CCL1, ELP3, DDHD2, CHMP1A, IL36R, SFSWAP, TIPRL,
ZBTB35, SMG5, LIN54, MINK1, RNF135, MIR205, HCST, RNF41, BKGD, LYRM2, PGLYRP2, MINDY1, LPIN3, ASTN1, PTAR1, OXNAD1, FAM161A, G3BP1, QPCT, FLRT2, PLD3, ABCB6, SPRED2, UBE3A, KNL1,
TBK1, ROR1, KPNA4, KPNA3, CALML4, UAP1L1, TLN2, PALS2, NPTX2, SHISA2, FCGRT, WFS1, CD163, RPL41, NDUFS5, THPO, FGFBP1, PAPOLA, DUSP3, CLDN11, YWHAZ, MT1F, PSMA5, PRDX5, BSG,
ALK, METAP2, PDE4D, SPATA18, RASA2, TFAP4, KYAT3, PABIR2, B4GALNT1, SEC14L4, WDR47, HSPA13, LAPTM4B, RGS13, NSUN2, BRD7, KCNC3, PLA2G4C, USP31, PUM1, XPR1, ACAD8, PRPF18, STRN, FNDC3A,
LMBRD1, RRP12, BHMT2, CUBN, ABHD14A, CLCC1, SCAPER, MARCHF3, ELF4, PLEKHG3, EIF2B1, SF3B3, FPR2, SNRPE, HINT3, CAPN10, PTPRH, MRPL1, HOXC6, EID3, DESI2, KCNT1, CNOT7, ARPC5, TTC7B,
CSGALNACT2, BCCIP, STUB1, HPS1, SLC8B1, SKA1, USP15, HDGF, GLRX3, GRK6, RGS19, ATP5MF, LRIG1, UROD, ACAD9, FXYD1, LGR5, TIMM9, NF2, IFI44L, COX8BP, PDLIM3, ZDHHC2, DEPDC1B, SELPLG,
NFE2L3, FNTB, FURIN, SH3BP5, ABHD14B, KIF5B, RPS5, ELOVL1, HEY2, BCL11A, LRP2, PRDX4, SFTPC, FANCD2, KMT2A, RPL13, CHRNA4, CSTB, DST, MED1, C9, LNPEP, RSRC2, CDC42EP3, TUBA1C,
IBSP, MAOB, PKIB, TRPM4, ANK1, KDM5B, MPZ, MSI2, SFXN2, MLEC, NME7, MCCC2, JAG2, CHRNE, KDELR2, TGOLN2, MAL2, NDUFS4, IFRD2, MYOG, DPP3, BHLHA15, EPB41L3, PCSK4, KLHL13,
IGSF10, MOG, GTF2H2, CPXM1, PHF3, PCMT1, TMED7, POLR3B, TBC1D15, CERS5, RAB40B, RND2, TMCC3, TM9SF2, FZD3, PHYHD1, STARD5, GNPTAB, REEP1, SPTLC3, SLC66A1, GRWD1, PGM5, HNRNPH2, EYA3,
G6PC3, HOXB9, ANKRD44, RBM38, ABCA7, REM2, TMEM123, MCOLN1, SUSD3, FMN2, FBXO2, MYEF2, PEX16, AP1M2, GFRA3, TSGA10, HOMER3, PRELP, TXNDC9, ATP6V1H, SRPX2, U2AF1, HEMK1, MTMR6, PDE1B,
DMXL2, IWS1, OPN3, METTL3, TSPAN3, BNC2, PANK2, ANAPC2, TRIM9, HIGD2A, DIAPH1, PCYOX1L, CLXN, TTYH1, TMEM150C, ARL10, PCYT1B, INPP5J, TMEM80, SNX19, ISLR2, KANSL2, GPR20, PPP1R11, PIGY,
DOT1L, EIF4A3, MAP6D1, PAQR6, KCTD11, SLC10A4, MARCHF1, DMD, MAF, HTR1A, SAA3P, UMPS, CYB5B, CYP2S1, LAMA5, SULT1B1, MYCN, AADAC, WDR1, CKAP4, F11, GALK1, IL13RA2, OMD, GALNT1,
NRGN, NPL, VEGFB, MAP2K7, TUBG1, H2BC4, RBMX, PAX3, CPNE8, ADAMTS9, RIT1, HIBCH, NARS1, TOR3A, SNRK, GNAQ, SYT5, MOK, LIN7C, KAZALD1, NRARP, PMM2, STAB2, FSTL3, RAD1,
RALB, ZFYVE16, ORMDL3, POLE4, LHX1, EPHB6, DNAJA3, ACTR2, VEZF1, PEX14, ATPAF1, SLC33A1, MEP1B, E2F4, UTP20, MNAT1, SUMO3, RSRC1, PGPEP1, ZFPM2, RIOX2, PRKRA, GOLIM4, GTPBP1, PRMT5,
CFL2, LRP11, NHSL1, MIS18BP1, RBMS3, SUGT1, CHMP4A, DUSP28, PCDHB2, UVSSA, TCEAL3, ATG101, TMEM129, XKR4, SERPINB8, BTF3, MMP11, PRDM1, POLQ, RPL32, SIRT3, ST14, SERINC2, CALCRL, ARL4D,
ABCA5, MYB, FKBP11, ADRA1D, SOX17, ZNF337, MIR204, SLC25A21, SPINK4, AMY2A, SLC25A6, SLC17A9, SYT3, FAM241A, HOXA3, CRYBA4, CAMLG, SIGIRR, ZNF622, EVX1, DCLK2, NMD3, HS3ST5, VOPP1, NMRK1,
DDX51, MARVELD3, MAST3, INTS3, FBXL16, NAXE, CPED1, EID2, SLC18B1, TRIM31, NFATC1, VPS13D, WNT1, ASTN2, CD27, CHIC2, LIAS, MTPN, CHKB, SLC22A23, CREB3L2, VARS2, HNRNPM, DCAF7, SLC6A11,
EMX2, DLL3, GATAD2A, PITPNB, AMFR, IMPDH1, PLEKHH1, ATP6V0D1, SLC38A10, ABCA3, MRPL23, SESTD1, SPEG, NMNAT1, GANAB, PIGP, SHISA5, SENP6, NT5C2, TNFAIP1, CORO1B, C1GALT1C1, SNX6, MED14, MARCHF7,
ZBTB44, UGT1A5, TXNDC5, VPS45, TLE2, FIGN, MRPL9, CREBZF, RASAL2, ATP5PB, ELOA, TRIM38, SLC2A6, HUS1, FKBP8, PDE4C, CPEB4, DAG1, MKNK1, MYCBP2, SNCG, F12, CSTA, CPD, SLC27A5,
STARD4, CD3D, HMGN2, TNFSF12, MACF1, TM4SF4, MAPRE1, FGF23, AACS, MYBL1, ARF6, POLR2A, ATG7, YAP1, GABRG2, ORM2, CCKBR, MLXIPL, CBX3, COCH, PIGR, ACP3, C2, CXCL13, RPL10A,
UBQLN1, NDRG4, MAG, ARPC2, SYT4, GABBR1, KCNA4, KRIT1, UHRF1, CD84, SPAG5, DUSP11, ISG20, ERBIN, IL7, RPL18A, CDC42EP5, GLT8D1, SLC7A6, TPD52L2, CEBPZ, WDR3, SERINC5, ZNRF1, NANS,
NFS1, TAF7, PDCD10, WDR72, MYL12A, NAP1L5, RAB8A, KAZN, H2AC25, TRPM6, MAPK8IP3, SAR1B, THEM6, ANGPTL3, MAP4K1, MSRB3, HOXB6, DYRK3, EMCN, ARHGEF26, YKT6, ASCC3, RPL30, SLCO4C1, UBE2S,
KCNMB4, NINJ2, TTL, ZBTB43, EGFL7, SPSB4, LRRC8D, SPOCK1, RBM15, MLLT10, RYR3, AKAP8, MRPL4, PHKA2, NDUFC2, PHTF1, OSTC, COMMD3, ASH2L, MYH2, YPEL3, GBP3, NPTXR, CASTOR1, RBM22,
RELT, COPS8, OXA1L, MTIF2, DGCR6, ZNRF2, LETMD1, PAQR4, POLM, ZNF394, MARVELD2, SGCE, RPP21, MYO1G, LIMD1, LONRF1, NUDT12, MIR206, EGFL6, HMGXB4, PIGH, CPNE7, ZDHHC11, TRIT1, GLYCTK,
ARHGAP9, TAB3, GNPDA2, SH2B2, NCLN, MIOS, UTF1, BTBD9, CYTH2, CPVL, CHID1, PREX2, FEZF2, ADAT1, PMEL, TMEM214, MITD1, ATG14, CELF4, ITGA1, OIP5, AADAT, APOC2, ITSN1, REEP6,
ARID5B, ETNK1, NDUFA7, ADHFE1, DLK1, PROX1, VPS13B, SHANK3, PGLS, HPCA, DEXI, SLC6A20, DCPS, SLC17A8, MXRA7, TEAD1, OBSL1, DSE, CR1L, TMEM50B, OLFML1, AP3M2, TCEA2, CHFR, PEG10,
ARIH2, GNG4, RORB, GOLT1B, TAF1, BAG5, USO1, SLC24A3, KCNJ12, GRIK3, ELL3, GALK2, IDH3G, CENPW, HSPBAP1, SPN, NRXN2, RNF138, MFAP3L, STC1, ANKRD17, KDM6A, GCSH, PDZD2, QKI,
SNX9, MUC2, SLC16A12, PLIN5, GRHL1, CETN3, KBTBD11, RHOBTB2, POLR2F, HACD1, C1QTNF5, CLSTN1, RMND5A, NUCB1, PTS, TAF15, SLC2A8, DUSP7, GPR37, NADK, BANP, AEN, DLX2, SLC4A2, ANTXR2,
SSR1, TIMM10B, DHRS7, DDX21, FTCD, CYLD, CACNA1D, LMAN1, CDC7, CCR6, C7, FAM107B, DDX3X, SFTPA1, TPTE2, TTC31, TAS2R14, EFCAB14, ODAM, MEIOB, ICA1L, ATMIN, CA7, ZNF827, IGSF21,
ABCD3, MLH1, SAA1, PSMB7, PLAA, RPA1, GLB1, UBE2D3, TCN2, PFKFB1, ETV4, SMO, CX3CR1, RIDA, NTRK3, RPL17, L1CAM, RRS1, SCML1, PPT2, GIMAP5, TMEM168, ZNF655, MPHOSPH10, AOAH,
ARL6, DCTN3, TEAD3, HOXD9, FAM50A, DRC8, MIR10A, TARS2, HHAT, MRPS23, STK11IP, ANGEL2, ZFP62, NOC2L, ZBED5, ARL6IP4, SLC7A6OS, EIF3J, GRSF1, NLRP1, DHRS1, MPP3, PCGF1, PFDN2, ASPSCR1,
DENND5B, SLC2A4RG, STRA13, ASPHD2, CLIP2, SETDB2, SF3A2, STARD7, CCDC47, UBN1, RALBP1, SMPD2, INSM1, MRPL13, PCBP4, RAB5B, WDR6, NUS1, SCRN1, FIS1, AP3M1, CLK3, PBXIP1, HLA-E, STARD13,
SOBP, PLAAT4, HNRNPH3, SURF1, PLXNA3, SPHK2, RNF6, GDE1, GNG12, TTLL7, SOX13, RCBTB2, GOLGA2, TANC1, RAB15, BBS9, PAK6, RPS6KC1, RPL18, ARID4B, DDX3Y, ANKRA2, SRP72, DOK4, FKBP3,
SND1, ASAH1, TGM1, HAS2, LAMP1, AZGP1, VAV3, OXCT1, CCT6A, ELOVL2, PAPSS2, FGFR4, ZMAT3, IL7R, SBSPON, SLC66A3, UBA2, EPHA7, TCEAL9, SSR2, HNRNPC, CD99L2, MAMDC2, CUX2, ATP6V0A1,
PDCL3, FNIP1, ASCL2, SLC25A23, APCDD1, PRPF19, EVI5, RASSF5, CDK14, WWC1, S100A3, B3GALNT1, MID1, WASF2, NAGK, DPYS, PEX13, FNBP4, GOSR1, MBD4, ST3GAL2, LAP3, BCO2, DSTN, HIP1R,
RSL1D1, DEPDC1, ADI1, EVI2A, NSD2, PFN2, ATP5IF1, SCPEP1, LTBP1, NCAPD2, RPN2, SYT9, POU4F1, SUPV3L1, RAPGEF1, LSAMP, HOXA7, USP11, RFNG, PLAAT1, ADNP2, SCML2, TBC1D17, SNHG8, SLC13A1,
CTNNBIP1, HS3ST3A1, TM9SF4, PAQR3, INPP5F, RAB7A, TMEM184B, CEP41, METTL21A, DDX54, DCHS1, CIZ1, CCDC138, HLA-DPA1, GPRIN3, TMEM125, GTPBP8, KAT7, B3GALT1, ALYREF, UBE2V1, TSEN15, PPP4R3A, EDEM3, MRPL53,
PARP8, RFXAP, RAB11FIP5, MTMR2, PCBP3, SH3D19, ARL8A, HSPA12B, STMN4, DAZL, ARL15, GPANK1, AHNAK, HTR2C, ITGA7, FANCG, PRIM2, PRF1, SLC16A10, SLC25A19, FKBP10, GBX2, SULT1D1P, SLN, PPA2,
KIFC3, CRADD, GDPD5, CD5L, AMOTL2, DDHD1, STT3A, SCAF11, CGRRF1, GABRP, SNN, KCNJ16, CCNO, ANXA8, NPEPPS, APLP1, CTDSPL, RDH10, MPP7, ERC2, HIPK1, SLC35B1, GTPBP4, DDOST, PCDH9,
CLEC11A, SYCP3, PDE7B, SARAF, PPP2R5A, NKX2-5, CD46, PGRMC2, TNPO1, TEP1, PRPSAP1, EPHA5, MIR379, FRS3, SEZ6L, WNK3, FBXL21P, AVL9, CMC2, LRRC32, PIP4P1, MRNIP, BIVM, PARD6G, LIPT1,
ARHGEF10L, UNC45A, RABL2A, WTIP, LRFN5, GJD4, ZC3H4, C9orf85, LONRF2, KIAA0930, MYRF, GLUD1, JADE3, SEC61A1, GARS1, PCTP, SLC10A2, FIGNL1, MVK, DNM1L, GLI1, TFF1, JPH2, CRTAM, ADAM12,
ADSS2, DDI2, SERPINB3, PLA2G12B, AGAP3, CAMSAP1, COL9A1, RWDD2A, GOLGB1, MAP6, KDM2A, TEX10, ZCCHC10, ISL2, LRRN3, GLG1, KCTD20, ATP6V1E1, KLHDC10, PTRH1, F2RL2, RAB22A, DHX16, ZFAND2B, RFX3,
H2AZ2, MRPL40, GNG7, EIF4E2, PRPF8, BAG4, UTP11, GXYLT1, PPFIBP2, AMDHD1, SBK1, SS18L2, LANCL2, CORIN, RCN3, SGCB, MC2R, BTF3L4, RSPH1, CPLX1, CHD3, PIKFYVE, VPS26A, CAMK1D, HAPLN4,
UBE2K, NDUFA8, SLC5A11, H2BC12, TOMM70, GFI1, SCAF4, MFAP2, SFXN5, ORAI2, CFAP20, TAOK3, PEX19, FASTKD4, RNF44, LRRC56, EPC1, SH2D5, ATXN7, DDN, HYAL1, AOPEP, ADAMTS15, ASF1A, RNF14,
SIX3, MBNL3, CMKLR2, NCAN, RALGPS1, THUMPD1, PEX2, PIK3C3, RAB11FIP2, DOLK, ULBP2, AMPH, LMF1, PGC, COG5, NAIP, GTF2E2, SLC35A3, PCDHGC3, RNF187, TAF10, SPATA20, SCAMP5, SNRNP35, GTF2B,
CNIH4, SEMA4F, BNC1, APH1B, MGA, HMGA1, GPRC5A, RDX, PSMC3IP, DUSP8, TNNC1, KCNA3, MT1L, SSRP1, DAAM1, CAPZA1, NIT1, MFHAS1, MANEA, ONECUT1, IPO4, BLVRA, ATL2, SAR1A, UAP1,
SDC3, NDUFB8, PEG3, RGL1, HOMER2, PPP2R5C, IRF5, BBS4, ST3GAL4, PACSIN2, GTF2IRD1, WWOX, HSD17B12, CCN3, KRT14, TSHR, SCARB2, SRSF5, TBL1XR1, ATP2B4, KCNK10, HAND1, KMT2B, ERGIC3, ERGIC1,
DOCK1, SCUBE2, DCTN6, PLEKHF2, ANKMY2, SIAH1, ALKBH7, THAP1, ZDHHC21, SNAPC3, SNAPC5, CPA5, PACC1, EDF1, MIR10B, LRRC41, UNC93B1, LYSMD3, MIR93, ARHGEF9, ZC3H3, SYTL4, TCF15, PSTPIP1, IRX2,
LYPD6, GORASP2, ETV3, COQ9, STX5, PFDN4, NCKAP1L, PPP1R8, AP2S1, DCTD, ATG10, TBX15, NDST2, NUP50, AGMAT, ADCK2, ZNF207, NIPSNAP3A, ELL, SLC5A9, BTAF1, DNM3, NDRG3, PIGF, VPS4A,
SPSB3, MTMR9, TEX9, CSTF2T, DYNLRB1, CEP85, SF3B5, ASPNAT, LSM3, SEMA4B, NPY1R, LPO, LASP1, CACNA1G, DUSP2, PDE5A, NCR3, TCTN1, DRC4, COMMD6, SEPTIN10, FBXO43, TEKT5, MADCAM1, C11orf52,
SMAP2, JOSD2, ZZEF1, PHLPP2, CADM2, KNOP1, SLA, WDR4, HCRT, KMO, RAD21, NBR1, PIK3R2, HLA-DMA, IL32, RBX1, NFE2, GPRC5B, SURF4, LGALS9, SLC44A4, RECQL, SLC16A2, NECTIN2, ZNF507,
COL4A3, SMOC1, RPS12, PANX1, FAR1, PTPRN2, GLI3, SRPK1, DLST, GIPC1, TNNT1, SLC32A1, MACROH2A1, ARMCX3, CNDP2, ATP2A3, CTPS2, B3GNT2, COQ3, MATK, TREM2, MSH3, TMOD1, MAFB, AGXT,
PDHA1, ALDH5A1, DMBT1, IL10RA, SGMS1, HRK, IVD, RPLP0, KCNJ2, HEY1, OPRD1, TMEM163, DNPH1, ATP5PF, CSPG4, ATP6V0C, ARL6IP1, TIMM8B, AVPR2, DPEP1, NEAT1, MN1, ADAMTS4, DAO, CMA1,
GJC1, CD58, TBX1, TROAP, ETNPPL, DARS1, PLCG2, HLTF, HSPB7, MYO1D, TUSC3, MNS1, LZTFL1, RNF43, RPS11, IRF2, GRHPR, SPRY1, PANK1, IFT81, PACRG, DUOX1, UBL7, EFCAB7, RSAD1,
CCL28, FBXL3, ZNF473, H3C8, KLHL25, ACY3, UBE2Z, MIR146B, ZDHHC7, LSM7, MIR26B, TMCO1, RNF113A, SEMA3F, CDKL2, VGLL4, EPB41L5, SKA2, ELAC2, MACROH2A2, SSBP4, DYNLT1, SAMD8, AEBP2, ZDHHC23,
NIT2, LYL1, DCAF5, POLR3E, HOXD3, ADAM2, MKRN1, PGS1, C11orf96, DKK4, DENND4A, RFX4, MOGS, GNPAT, PLXND1, PUM2, TESK1, EIF3D, NCAM2, EIF3M, NAGLU, LOXL4, SNX13, PIEZO1, OIT3,
RASSF6, ADH6, NAPB, FAM89A, SH3RF3, GMFG, B3GALNT2, SLC39A9, AQR, OSBPL5, LUC7L2, KATNAL1, VEPH1, UTP15, G3BP2, PPFIA1, ANKRD29, SLC26A5, CYB5R2, TANC2, RPH3AL, RNF24, MYOC, LRRCC1, ESRP2,
ARHGAP19, TRIP11, PRKRIP1, RNF186, CCHCR1, USP48, COMMD1, CWC27, MOSPD2, PHF10, CLDN10, RTL8A, CHAF1B, DCAF16, MDH2, ZNF174, RPS27L, AFDN-DT, RINL, SLC31A1, GRPEL1, TP73, RYR1, MTSS1, PDK3,
WNT2, WIF1, CRKL, RBM24, SPRED1, ZBP1, GABPB1, ETF1, RCN2, NPTX1, KCNE2, PGAP2, EML2, CAMK1, LHCGR, SRI, MICAL2, PTPRR, RBBP7, MBD2, RAB11A, CLIP4, NRIP1, LY9, NT5M,
AMY1A, LHPP, IGBP1, HAND2, TCERG1, RHOT2, RRP7A, TM2D1, LRRC47, APOF, SMYD1, ANKRD13C, PTGDR, PAFAH1B2, PPP6R2, P3H2, EMC9, ATG4B, CDK10, IDUA, A1BG, TNS4, SLC39A2, SIRT4, KDM6B,
TSG101, CROCC, USP24, ADCYAP1R1, U2AF2, PLCXD1, RAB11FIP3, POLR2E, LZTS1, SCN7A, TMEM106A, CHST8, CASQ2, TRIM5, DPH1, NKIRAS1, PWP2, SNRNP200, SIRPA, MIR15A, INF2, DDX25, NSD3, KRTCAP2, MRPS16,
NEGR1, MCTS1, BPI, RPP40, MIR342, TM7SF3, BRD1, GFI1B, ATP6V0A4, KIAA0513, MRPL42, APPL1, CMTM8, SERPIND1, APCDD1L, GLTPD2, IRF2BPL, PRXL2A, UBR1, ST18, SMG1, VPS37B, HOXD10, MIR27B, ZC2HC1A,
SOST, TXNDC15, BLOC1S2, DNHD1, DERL3, ADH7, MMP25, COQ2, GNRHR, NUDCD1, POLR3GL, REPS1, KBTBD6, PTAFR, NECTIN4, TRIM33, RELL1, ST8SIA3, RTCA, KCNG1, ING4, YJU2, TCF20, GOLPH3, RBM43,
RBMS2, SMC5, PYROXD2, SYT13, ANAPC15, USP49, USP43, ACER3, PITHD1, FAM13B, CLUH, HMG20B, PAX1, KHNYN, BTN3A3, PTPN12, LPCAT3, USP9X, CTSZ, PDP2, SRSF10, RAD54B, APBB2, TMED5, TMED9,
DSCC1, REEP5, JAM2, MYO10, SERPINF2, VAMP1, SFXN4, TRIO, GCAT, GPATCH4, SLC12A5, CREBRF, USP7, SERPINB5, SPDL1, HDAC2, ITGA8, COL14A1, MTARC1, GCGR, AQP8, AMIGO2, BAIAP2, ME3, PIK3C2A,
PIK3R5, VIPR1, DCTPP1, FNBP1L, RHO, SLC23A1, ENAH, CISD1, PTER, PTPRJ, FARP1, FAM162A, ASIC2, CNTN1, FECH, ANXA6, OXTR, GABBR2, MAPKAPK5, COPS5, RGS11, MRPS26, PITX1, CILP, PEX1,
DOK1, ADPGK, LPCAT2, TMEM165, PDSS2, FBXO11, WNT3, KLHL12, CHPF, CD247, TLNRD1, CRHBP, UBAC1, RWDD2B, HERC1, MRPL15, COMP, RFLNB, KLHL2, AP2A2, AKIRIN2, RABGAP1, NIPSNAP2, RUFY2, UBIAD1,
FER, SYTL5, UBR5, RANBP10, MAP4K2, RNASEL, STYXL1, UTP4, TMC4, CYRIA, AGFG2, SLC44A2, PARP12, RAB25, SNX1, SLC30A6, RSPO3, BCL7C, NCBP1, NRBF2, LUC7L3, MICALL2, POPDC1, GNL2, SERPINA12,
NSMAF, FMNL2, MED27, PLPP5, HINT2, EPM2AIP1, OASL, SVEP1, TSSC4, RRAGA, GDF11, EARS2, DERA, OBP2A, PACSIN3, METTL6, TXNRD3, FBXO28, NOB1, TAF12, TMLHE, PDS5B, CLDN12, NTM, AIF1,
ITGB6, RAPH1, TNFRSF8, IL12RB1, NNAT, RAB3B, GIPC2, SYT1, BEX3, CSRNP1, RPS24, PLPP2, PDLIM5, FUCA1, FGD4, RTKN, CLEC10A, DCD, HSPA7, NBAS, ZNF385B, SGCA, NIPSNAP3B, UQCC2, UGT2B28,
DNAJC30, PCDH20, SLC25A35, ITGA10, RHBDL1, RMDN3, PRAG1, INO80, MIR376C, AZIN2, UBOX5, ATXN7L3B, RP2, WDR20, NFRKB, RUSF1, FAM181B, BEGAIN, B3GNT9, FAM89B, VRK3, GIMAP4, AMBRA1, CXXC1, C3orf52,
C1orf54, IL11RA, C6orf62, GPR6, PLPPR4, WDR37, SLC35A5, ATP6V1G2, MVB12A, HCP5, GNGT1, FAM135A, SFR1, SDE2, CDHR5, TTC33, SSH3, OLFM3, BMP8B, UNC5CL, AKR7A2, CCL17, UBE2R2, FRAT1, HSPA14,
SLC25A51, ACBD5, MECR, CIB1, VPS36, MAP4K3, SETD6, FOLH1, EXOC2, RAB3IP, SLC26A3, MRPL2, UACA, PARVB, PI4KB, FANCB, OSBP2, YTHDF2, PAQR8, AGPAT5, FAM114A1, KLHL29, JAM3, ZFP37, PGGT1B,
UBASH3B, MYO1F, RASSF7, ADAT2, SMS, SEC61B, FN3K, EPC2, RCBTB1, PPIL1, RNF11, PIGQ, SLC4A11, RAB43, AGA, SUMO2, HCN2, PRSS16, STXBP5, HAP1, FOXK2, CRYBG1, TYR, TACR1, NTS,
HS3ST1, ACMSD, CTSE, IP6K2, DACT2, HEXA, NEU1, CRHR1, SULT1E1, GATD3

Set: Proteinuria
Link: http://ctdbase.org/detail.go?type=disease&acc=MESH:D011507
